# proteasomal protein catabolic process

Organism: Homo sapiens
Source: Gene Ontology annotations
Aspect: biological process
Further genes annotated only to more specific terms: 463
Evidence codes: IBA biological aspect of ancestor; IDA direct assay; IEA electronic annotation; IMP mutant phenotype; ISS sequence or structural similarity; NAS non-traceable author statement

The chemical reactions and pathways resulting in the breakdown of a protein or peptide by hydrolysis of its peptide bonds that is mediated by the proteasome.

Genes annotated directly (56):
- ADRM1 (ADRM1 26S proteasome ubiquitin receptor): involved in, NAS PMID:33729481
- ATE1 (arginyltransferase 1): acts upstream of or within, IMP PMID:25970626 | involved in, IBA
- BAG6 (BAG cochaperone 6): involved in, IMP PMID:26565908
- CUL4B (cullin 4B): acts upstream of or within, IDA PMID:25970626; IMP PMID:25970626
- DDB1 (damage specific DNA binding protein 1): acts upstream of or within, IMP PMID:25970626
- DDI1 (DDI proteasomal shuttling factor 1): involved in, IMP PMID:29290612; IBA; IEA
- DDI2 (DDI proteasomal shuttling factor 2): involved in, IMP PMID:29290612; IBA; IEA
- DTX4 (deltex E3 ubiquitin ligase 4): involved in, IDA PMID:35793002
- FBXO44 (F-box protein 44): acts upstream of or within, IDA PMID:25970626; IMP PMID:25970626
- MARCHF6 (membrane associated ring-CH-type finger 6): involved in, IDA (has input MARCHF6) PMID:15673284
- NR1D1 (nuclear receptor subfamily 1 group D member 1): involved in, ISS; IEA
- NUB1 (negative regulator of ubiquitin like proteins 1): acts upstream of or within, IDA (has input SNCAIP) PMID:26797281 | involved in, IEA
- PMAIP1 (phorbol-12-myristate-13-acetate-induced protein 1): involved in, IDA PMID:15901672
- PRKN (parkin RBR E3 ubiquitin protein ligase): involved in, IMP (has input HNRNPK; part of negative regulation of gene expression) PMID:19725078
- PRPF19 (pre-mRNA processing factor 19): involved in, IMP PMID:17349974; IEA
- PSMA1 (proteasome 20S subunit alpha 1): involved in, NAS PMID:23569244; NAS PMID:23706739; NAS PMID:30104634; NAS PMID:33729481; 1 more
- PSMA2 (proteasome 20S subunit alpha 2): involved in, NAS PMID:23569244; NAS PMID:23706739; NAS PMID:30104634; NAS PMID:33729481; 1 more
- PSMA3 (proteasome 20S subunit alpha 3): involved in, NAS PMID:23569244; NAS PMID:23706739; NAS PMID:30104634; NAS PMID:33729481; 1 more
- PSMA4 (proteasome 20S subunit alpha 4): involved in, NAS PMID:23569244; NAS PMID:23706739; NAS PMID:30104634; NAS PMID:33729481; 1 more
- PSMA5 (proteasome 20S subunit alpha 5): involved in, NAS PMID:23569244; NAS PMID:23706739; NAS PMID:30104634; NAS PMID:33729481; 1 more
- PSMA6 (proteasome 20S subunit alpha 6): involved in, NAS PMID:23569244; NAS PMID:23706739; NAS PMID:30104634; NAS PMID:33729481; 1 more
- PSMA7 (proteasome 20S subunit alpha 7): involved in, NAS PMID:23569244; NAS PMID:30104634; NAS PMID:33729481; IDA PMID:34702852
- PSMA8 (proteasome 20S subunit alpha 8): involved in, NAS PMID:23706739; ISS; IEA
- PSMB1 (proteasome 20S subunit beta 1): involved in, NAS PMID:23569244; NAS PMID:23706739; NAS PMID:30104634; NAS PMID:33729481; 1 more
- PSMB10 (proteasome 20S subunit beta 10): involved in, NAS PMID:23569244; NAS PMID:30104634
- PSMB11 (proteasome subunit beta 11): involved in, NAS PMID:23569244
- PSMB2 (proteasome 20S subunit beta 2): involved in, NAS PMID:23569244; NAS PMID:23706739; NAS PMID:30104634; NAS PMID:33729481; 2 more
- PSMB3 (proteasome 20S subunit beta 3): involved in, NAS PMID:23569244; NAS PMID:23706739; NAS PMID:30104634; NAS PMID:33729481; 1 more
- PSMB4 (proteasome 20S subunit beta 4): involved in, NAS PMID:23569244; NAS PMID:23706739; NAS PMID:30104634; NAS PMID:33729481; 1 more
- PSMB5 (proteasome 20S subunit beta 5): involved in, NAS PMID:23706739; NAS PMID:33729481; IDA PMID:34702852
- PSMB6 (proteasome 20S subunit beta 6): involved in, NAS PMID:23706739; NAS PMID:33729481; IDA PMID:34702852
- PSMB7 (proteasome 20S subunit beta 7): involved in, NAS PMID:23706739; NAS PMID:33729481; IDA PMID:34702852
- PSMB8 (proteasome 20S subunit beta 8): involved in, NAS PMID:30104634
- PSMB9 (proteasome 20S subunit beta 9): involved in, NAS PMID:23569244; NAS PMID:30104634
- PSMC1 (proteasome 26S subunit, ATPase 1): involved in, NAS PMID:33729481
- PSMC2 (proteasome 26S subunit, ATPase 2): involved in, NAS PMID:33729481
- PSMC3 (proteasome 26S subunit, ATPase 3): involved in, NAS PMID:33729481
- PSMC4 (proteasome 26S subunit, ATPase 4): involved in, NAS PMID:33729481
- PSMC5 (proteasome 26S subunit, ATPase 5): involved in, NAS PMID:33729481
- PSMC6 (proteasome 26S subunit, ATPase 6): involved in, NAS PMID:33729481
- PSMD1 (proteasome 26S subunit, non-ATPase 1): involved in, NAS PMID:33729481
- PSMD11 (proteasome 26S subunit, non-ATPase 11): involved in, NAS PMID:33729481
- PSMD12 (proteasome 26S subunit, non-ATPase 12): involved in, NAS PMID:33729481
- PSMD13 (proteasome 26S subunit, non-ATPase 13): involved in, NAS PMID:33729481
- PSMD14 (proteasome 26S subunit, non-ATPase 14): involved in, NAS PMID:33729481
- PSMD2 (proteasome 26S subunit ubiquitin receptor, non-ATPase 2): involved in, NAS PMID:33729481
- PSMD3 (proteasome 26S subunit, non-ATPase 3): involved in, NAS PMID:33729481
- PSMD4 (proteasome 26S subunit ubiquitin receptor, non-ATPase 4): involved in, NAS PMID:33729481
- PSMD6 (proteasome 26S subunit, non-ATPase 6): involved in, NAS PMID:33729481
- PSMD7 (proteasome 26S subunit, non-ATPase 7): involved in, NAS PMID:33729481
- PSMD8 (proteasome 26S subunit, non-ATPase 8): involved in, NAS PMID:33729481
- RNF41 (ring finger protein 41): involved in, IDA (has input PRKN) PMID:18541373
- SEM1 (SEM1 26S proteasome subunit): involved in, NAS PMID:33729481
- SOCS6 (suppressor of cytokine signaling 6): acts upstream of or within, IMP PMID:20007709
- TRIM21 (tripartite motif containing 21): involved in, IDA PMID:36359729
- VCP (valosin containing protein): involved in, IMP PMID:26565908

Genes annotated directly: involved in, IEA (4):
- DERL1 (derlin 1)
- DERL2 (derlin 2)
- DERL3 (derlin 3)
- FAF2 (Fas associated factor family member 2)

Complexes and other annotated entities (5):
- 20S spermatoproteasome complex: involved in, NAS PMID:23706739
- 30S proteasome complex: involved in, NAS PMID:33729481
- 20S immunoproteasome complex: involved in, NAS PMID:30104634
- 20S thymoproteasome complex: involved in, NAS PMID:23569244
- 20S proteasome complex: involved in, IDA PMID:34702852

Identifier: GO:0010498
Synonyms: proteasome-mediated protein catabolic process; proteasome-mediated protein catabolism
Parent terms: is a protein catabolic process
Child terms with annotated genes: proteasomal ubiquitin-independent protein catabolic process (19); ERAD pathway (97); proteasome-mediated ubiquitin-dependent protein catabolic process (440)
